GO term: minus-end-directed microtubule motor activity
Species: Xenopus tropicalis
Database: Gene Ontology annotations
Description: A motor activity that generates movement along a microtubule toward the minus end, driven by ATP hydrolysis.
Identifier: GO:0008569
Synonyms: ATP-dependent microtubule motor activity, minus-end-directed; ATP-dependent minus-end-directed microtubule motor activity; microtubule motor activity, minus-end-directed; minus-end-directed ATP-dependent microtubule motor activity
Parent terms: is a microtubule motor activity
Aspect: molecular function
Evidence codes: IEA electronic annotation

Genes annotated directly: enables, IEA (16):
LOC100490346, dnah9, dnah12, dnah2, dnah3, dnah1, dnah14, dnah5, dnah11, LOC100488102, LOC100497531, LOC100497007, dnah7, dnah6, dync2h1, dnah10
